carnitine O-octanoyltransferase activity
Macaca mulatta, Gene Ontology annotations

Catalysis of the reaction: (R)-carnitine + octanoyl-CoA = CoA + O-octanoyl-(R)-carnitine.

Identifier: GO:0008458
Parent terms: is a carnitine O-acyltransferase activity
Aspect: molecular function
Evidence codes: IBA biological aspect of ancestor; IEA electronic annotation

Genes annotated directly (2):
- CROT (carnitine O-octanoyltransferase): enables, IEA; IBA
- CRAT (carnitine O-acetyltransferase): enables, IEA
